Organism: Homo sapiens
Source: Harmonizome dataset GO Biological Process Annotations 2023
Set type: biological process
Association: gene-biological process associations from curated gene annotations
Measurement: association by literature curation

Genes (11):
CCS, ATP7A, APOA4, PRDX2, SOD2, MT3, SOD1, NOS3, SOD3, PRDX1, NQO1

Gene list: removal of superoxide radicals
Any process involved in removing superoxide radicals (O2-) from a cell or organism, e.g. by conversion to dioxygen (O2) and hydrogen peroxide (H2O2). (Gene Ontology, GO_0019430)
Link: http://amigo.geneontology.org/amigo/term/GO_0019430
